# double-strand break repair involved in meiotic recombination

Organism: Mus musculus
Source: Gene Ontology annotations
Aspect: biological process
Evidence codes: IBA biological aspect of ancestor; IDA direct assay; IEA electronic annotation; IGI genetic interaction; IMP mutant phenotype; ISO sequence orthology; ISS sequence or structural similarity

The repair of double-strand breaks in DNA via homologous and nonhomologous mechanisms to reform a continuous DNA helix that contributes to reciprocal meiotic recombination.

Genes annotated directly (20):
- Brca2 (breast cancer 2, early onset): involved in, ISS; IEA; ISO
- Brip1 (BRCA1 interacting protein C-terminal helicase 1): acts upstream of or within, IMP PMID:26490168 | involved in, IBA
- Brme1 (break repair meiotic recombinase recruitment factor 1): involved in, IDA PMID:32345962; IDA PMID:32460033; IDA PMID:32463460; IEA
- Dmc1 (DNA meiotic recombinase 1): involved in, IDA PMID:17639081; IMP PMID:37891173; IMP PMID:9660953; IMP PMID:9660954; 2 more
- Fancd2 (Fanconi anemia, complementation group D2): involved in, IBA
- Fignl1 (fidgetin-like 1): involved in, IMP PMID:37439366; IMP PMID:37891173; IMP PMID:39147779
- Firrm (FIGNL1 interacting regulator of recombination and mitosis): involved in, IMP PMID:37439366; IMP PMID:39147779; IMP PMID:39797737
- Hsf2bp (heat shock transcription factor 2 binding protein): involved in, IDA PMID:30760716; IDA PMID:31242413; IDA PMID:32345962; IDA PMID:32463460
- Majin (membrane anchored junction protein): acts upstream of or within, IGI with Terb2 PMID:30718482
- Mcmdc2 (minichromosome maintenance domain containing 2): acts upstream of or within, IGI with Spo11 PMID:27760146; IMP PMID:27760146
- Morc2b (microrchidia 2B): involved in, IMP PMID:29329290
- Prdm9 (PR domain containing 9): involved in, IMP PMID:25894966; IMP PMID:29478809
- Rad51 (RAD51 recombinase): involved in, IDA PMID:15834424; IDA PMID:32610038
- Spidr (scaffolding protein involved in DNA repair): involved in, IMP PMID:34253720; IMP PMID:36938872
- Spo11 (SPO11 initiator of meiotic double stranded breaks): acts upstream of or within, IGI with Mcmdc2 PMID:27760146
- Swsap1 (SWIM type zinc finger 7 associated protein 1): involved in, IMP PMID:30305635; IMP PMID:34253720
- Terb1 (telomere repeat binding bouquet formation protein 1): acts upstream of or within, IGI with Terb2 PMID:30718482
- Terb2 (telomere repeat binding bouquet formation protein 2): acts upstream of or within, IGI with Majin PMID:30718482; IGI with Terb1 PMID:30718482; IMP PMID:30718482
- Zcwpw1 (zinc finger, CW type with PWWP domain 1): involved in, IMP PMID:32744506
- Zswim7 (zinc finger SWIM-type containing 7): involved in, IMP PMID:30305635; IMP PMID:34253720

Identifier: GO:1990918
Parent terms: is a double-strand break repair; is a meiotic cell cycle process; part of reciprocal meiotic recombination
